t61-colon_female_4w
Rattus norvegicus (genes given as human orthologs), Harmonizome dataset MoTrPAC Rat Endurance Exercise Training

rat tissue sample identified by [tissue]_[sex]_[age in weeks] (Molecular Transducers of Physical Activity Consortium)

Set type: tissue sample
Association: gene-tissue sample association by differential expression of gene across tissue samples
Measurement: gene expression by RNA-seq

High expression (64):
TCP11 ROBO4 CLU FMNL3 ABHD3 CLCN6 TCTN1 CLDN1 LEKR1 NDST3 TAF6L SYNE4 VAV2 MYBPH DENND4B JAK3 CDH22 PPP1R16B RFTN1 SIPA1 RAB36 FMNL1 EHD3 PCED1B MAK
ELP2 FBXO2 RASAL1 LRTOMT ST3GAL6 EPOP VWCE POLD2 HSF2BP BACH2 TPD52L1 NUAK1 CNR2 ARHGDIB SLC44A2 RASSF5 CCDC85A SSTR3 RASAL3 ZZZ3 FAM221A KIAA1549 GIMAP6 MTHFD1 SMARCB1
SH2D3C CD40 PCDHB9 LY9 KLHL14 IKZF3 TCERG1 GGA2 RABGGTB SKAP1 CD22 CFLAR DRC10 FLI1

Low expression (20):
- SLC22A4 (solute carrier family 22 member 4)
- SLC4A10 (solute carrier family 4 member 10)
- RNF227 (ring finger protein 227)
- FANK1 (fibronectin type III and ankyrin repeat domains 1)
- KASH5 (KASH domain containing 5)
- CLVS1 (clavesin 1)
- GFRA4 (GDNF family receptor alpha 4)
- GATA5 (GATA binding protein 5)
- PNOC (prepronociceptin)
- KCNIP1 (potassium voltage-gated channel interacting protein 1)
- SLC30A10 (solute carrier family 30 member 10)
- GPR151 (G protein-coupled receptor 151)
- LRRIQ3 (leucine rich repeats and IQ motif containing 3)
- HAPLN2 (hyaluronan and proteoglycan link protein 2)
- GAS2 (growth arrest specific 2)
- ENPP6 (ectonucleotide pyrophosphatase/phosphodiesterase 6)
- KCNC2 (potassium voltage-gated channel subfamily C member 2)
- ALAS2 (5'-aminolevulinate synthase 2)
- CHCHD6 (coiled-coil-helix-coiled-coil-helix domain containing 6)
- ADRA2C (adrenoceptor alpha 2C)
